TNNC1 (Homo sapiens): relations recorded in MSigDB transcription factor motif sets

TNNC1 has its expression controlled by GATA1; HNF1A; HNF4A; HOXA4; LEF1; MEF2A; MEIS1; NR3C1; PAX4; PITX2; REPIN1; SRF; TFCP2.